GO term: pentose-phosphate shunt
Species: Xenopus tropicalis
Database: Gene Ontology annotations
Description: The metabolic process in which glucose-6-phosphate is oxidized to form carbon dioxide (CO2) and ribulose 5-phosphate, coupled to reduction of NADP+ to NADPH; ribulose 5-P then enters a series of reactions that can yield biosynthetic precursors (ribose-5-phosphate and erythrose-4-phosphate) and glycolytic intermediates (fructose-6-phosphate and glyceraldehyde-3-phosphate).
Identifier: GO:0006098
Synonyms: hexose monophosphate pathway; pentose phosphate pathway; pentose phosphate shunt; pentose-phosphate pathway
Parent terms: is a NADPH regeneration; is a glucose 6-phosphate metabolic process
Child terms with annotated genes: pentose-phosphate shunt, oxidative branch (3); pentose-phosphate shunt, non-oxidative branch (6)
Aspect: biological process
Evidence codes: IEA electronic annotation

Genes annotated directly: acts upstream of or within, IEA (9):
- rpia (ribose 5-phosphate isomerase A)
- rpe (ribulose-5-phosphate-3-epimerase)
- LOC105947067 (transaldolase)
- g6pd (glucose-6-phosphate dehydrogenase)
- pgls (6-phosphogluconolactonase)
- pgd (phosphogluconate dehydrogenase)
- h6pd (hexose-6-phosphate dehydrogenase (glucose 1-dehydrogenase))
- taldo1 (transaldolase 1)
- shpk (sedoheptulokinase)

Further genes annotated to more specific terms (1):
tkt
